# glycoside catabolic process

Organism: Rattus norvegicus
Source: Gene Ontology annotations
Aspect: biological process
Evidence codes: IBA biological aspect of ancestor; IEA electronic annotation; ISO sequence orthology; ISS sequence or structural similarity; NAS non-traceable author statement

The chemical reactions and pathways resulting in the breakdown of glycosides, compounds in which a glycosyl group is substituted into a hydroxyl, thiol or selenol group in another compound.

Genes annotated directly (5):
- Fuca1 (alpha-L-fucosidase 1): involved in, NAS PMID:2482732; IBA; ISO
- Fuca2 (alpha-L-fucosidase 2): involved in, IBA; IEA; ISO
- Gba2 (glucosylceramidase beta 2): involved in, ISS; ISO
- Gba3 (glucosylceramidase beta 3): involved in, ISO
- Naga (alpha-N-acetylgalactosaminidase): involved in, IBA

Further genes annotated to more specific terms (1):
Gba1

Identifier: GO:0016139
Synonyms: glycoside breakdown; glycoside catabolism; glycoside degradation; O-glycoside breakdown; O-glycoside catabolic process; O-glycoside catabolism
Parent terms: is a glycoside metabolic process; is a glycosyl compound catabolic process
Child terms with annotated genes: beta-glucoside catabolic process (2)
